Relations of Saccharomyces cerevisiae COX14 in curated interaction databases, through Pathway Commons

COX14 interacts with CCR4 (BioGRID) [PMID 29158339]; COA1 (IntAct/BioGRID) [PMID 17882260, 20876281, 23979592, 27030670]; COA3 (IntAct/BioGRID) [PMID 20876281, 21068384, 23979592]; COX4 (IntAct/BioGRID) [PMID 17882259, 20807763]; COX5A (BioGRID) [PMID 21068384]; COX5B (BioGRID) [PMID 21068384]; MSS51 (IntAct/BioGRID) [PMID 15306853, 17882260, 19710419, 19858289, 20807763, 20876281 and 1 more]; NAB2 (BioGRID) [PMID 19840948]; SLF1 (BioGRID) [PMID 22271760].
COX14 is in a complex with COA3 (IntAct) [PMID 14681455, 21068384]; MSS51 (IntAct) [PMID 14681455, 21068384].